# RP11-54O7.1

Organism: Homo sapiens
Source: miEAA, NPInter mature

microRNAs (23):
- hsa-miR-106a-3p
- hsa-miR-136-3p
- hsa-miR-15b-5p
- hsa-miR-16-1-3p
- hsa-miR-195-3p
- hsa-miR-199a-5p
- hsa-miR-199b-5p
- hsa-miR-205-5p
- hsa-miR-296-3p
- hsa-miR-3184-3p
- hsa-miR-326
- hsa-miR-330-3p
- hsa-miR-361-3p
- hsa-miR-375-3p
- hsa-miR-423-5p
- hsa-miR-424-5p
- hsa-miR-486-3p
- hsa-miR-497-3p
- hsa-miR-503-3p
- hsa-miR-615-3p
- hsa-miR-652-3p
- hsa-miR-668-3p
- hsa-miR-744-3p
